Organism: Homo sapiens
Source: Rat Genome Database disease ontology annotations
Evidence codes: EXP inferred from experiment; IAGP association of genotype and phenotype; ISO sequence orthology; ISS sequence or structural similarity

Genes annotated directly (1):
- PEX7 (peroxisomal biogenesis factor 7): EXP from CTD PMID:11781871; IAGP from ClinVar; IAGP from OMIM; 11 more

Disease: rhizomelic chondrodysplasia punctata type 1
A rhizomelic chondrodysplasia punctata that has material basis in autosomal recessive inheritance of homozygous or compound heterozygous mutation in the PEX7 gene on chromosome 6q23.3.
Identifier: DOID:0110851
Synonyms: CDPR; Chondrodystrophia calcificans punctata; PBD9; Peroxisome Biogenesis Disorder 9; RCDP1
Parent terms: is a rhizomelic chondrodysplasia punctata
